# corneocyte desquamation (GO:0003336)

Organism: Homo sapiens
Source: miEAA, GO Annotations indirect mature

microRNAs (18):
- hsa-miR-1249-3p
- hsa-miR-1295b-5p
- hsa-miR-1912-3p
- hsa-miR-3130-5p
- hsa-miR-329-3p
- hsa-miR-335-5p
- hsa-miR-362-3p
- hsa-miR-3679-3p
- hsa-miR-4287
- hsa-miR-4482-5p
- hsa-miR-4685-3p
- hsa-miR-5088-3p
- hsa-miR-642a-3p
- hsa-miR-642b-3p
- hsa-miR-660-5p
- hsa-miR-6730-3p
- hsa-miR-6734-3p
- hsa-miR-6887-3p
